cardiac neural crest
Mus musculus, Alliance of Genome Resources curated wild-type expression

Identifier: EMAPA:37991
Parent terms: is a neural crest
Aspect: anatomical structure

Genes expressed here (12):
- Arl13b (ADP-ribosylation factor-like 13B): (TS16, immunohistochemistry) PMID:23351706
- Cdc42 (cell division cycle 42): (TS15, immunohistochemistry) PMID:31219639
- Crabp1 (cellular retinoic acid binding protein I): (TS15, RNA in situ) PMID:21123999
- Ift88 (intraflagellar transport 88): (TS16, immunohistochemistry) PMID:23351706
- Ngfr (nerve growth factor receptor (TNFR superfamily, member 16)): (TS16, immunohistochemistry) PMID:23351706
- Parm1 (prostate androgen-regulated mucin-like protein 1): (TS14, RNA in situ) PMID:22766399
- Pax3 (paired box 3): (TS16, RNA in situ) PMID:10411402
- Shroom3 (shroom family member 3): (TS15, knock-in reporter) PMID:32511952
- Sox10 (SRY (sex determining region Y)-box 10): (TS13, RNA in situ) PMID:12522767; (TS16, RNA in situ) PMID:23351706
- Tfap2a (transcription factor AP-2, alpha): (TS15, RNA in situ) PMID:10946068; (TS15, RNA in situ) PMID:21123999; 1 more
- Tubg1 (tubulin, gamma 1): (TS16, immunohistochemistry) PMID:23351706
- Tubg2 (tubulin, gamma 2): (TS16, immunohistochemistry) PMID:23351706
